Insulin secretion
Homo sapiens, miEAA, KEGG mature

microRNAs (993):
hsa-miR-185-5p, hsa-miR-3649, hsa-miR-4791, hsa-miR-4717-5p, hsa-miR-7-2-3p, hsa-miR-3613-3p, hsa-miR-578, hsa-miR-1252-3p, hsa-miR-6743-5p, hsa-miR-548aj-3p, hsa-miR-339-5p, hsa-miR-26a-5p, hsa-miR-4722-3p, hsa-miR-6880-5p, hsa-miR-4448, hsa-miR-204-3p, hsa-miR-362-3p, hsa-miR-567, hsa-miR-4756-5p, hsa-miR-520d-3p, hsa-miR-4450, hsa-miR-3064-5p, hsa-miR-1228-3p, hsa-miR-4679, hsa-miR-4486,
hsa-miR-26b-5p, hsa-miR-455-3p, hsa-miR-6797-5p, hsa-miR-6821-3p, hsa-miR-1185-5p, hsa-miR-6729-5p, hsa-miR-192-3p, hsa-miR-3127-5p, hsa-miR-3973, hsa-miR-1914-5p, hsa-miR-6780a-5p, hsa-miR-4716-3p, hsa-miR-1306-5p, hsa-miR-376b-3p, hsa-miR-181b-5p, hsa-miR-4742-3p, hsa-miR-6817-3p, hsa-miR-6868-3p, hsa-miR-4511, hsa-miR-3120-3p, hsa-miR-3660, hsa-miR-6779-3p, hsa-miR-383-3p, hsa-miR-744-3p, hsa-miR-513c-3p,
hsa-miR-3154, hsa-miR-4318, hsa-miR-4735-3p, hsa-miR-4516, hsa-miR-4739, hsa-miR-1976, hsa-miR-4789-5p, hsa-miR-1284, hsa-miR-1266-5p, hsa-miR-4539, hsa-miR-5702, hsa-miR-4436b-3p, hsa-miR-129-5p, hsa-miR-100-5p, hsa-miR-767-5p, hsa-miR-324-3p, hsa-miR-501-3p, hsa-miR-4747-3p, hsa-miR-4746-3p, hsa-miR-4323, hsa-miR-6131, hsa-miR-450b-5p, hsa-miR-1283, hsa-miR-592, hsa-miR-6870-3p,
hsa-miR-6890-3p, hsa-miR-520a-5p, hsa-miR-1299, hsa-miR-6742-3p, hsa-miR-4760-5p, hsa-miR-4709-3p, hsa-miR-19a-5p, hsa-miR-5591-5p, hsa-miR-627-3p, hsa-miR-4700-3p, hsa-miR-3657, hsa-miR-20a-5p, hsa-miR-6733-3p, hsa-miR-941, hsa-miR-106a-5p, hsa-miR-508-5p, hsa-miR-513b-3p, hsa-miR-4724-5p, hsa-miR-660-3p, hsa-miR-3184-5p, hsa-miR-6832-3p, hsa-miR-5703, hsa-miR-6870-5p, hsa-miR-7-5p, hsa-miR-1537-5p,
hsa-miR-5787, hsa-miR-4262, hsa-miR-203a-3p, hsa-miR-21-5p, hsa-miR-25-3p, hsa-miR-1246, hsa-miR-877-5p, hsa-miR-6832-5p, hsa-miR-6736-3p, hsa-miR-4522, hsa-miR-2467-3p, hsa-miR-6785-5p, hsa-miR-544b, hsa-miR-4696, hsa-miR-449c-5p, hsa-miR-6810-5p, hsa-miR-6768-5p, hsa-miR-1261, hsa-miR-6504-3p, hsa-miR-4283, hsa-miR-6733-5p, hsa-miR-6891-3p, hsa-miR-525-5p, hsa-miR-568, hsa-miR-3934-5p,
hsa-miR-6501-5p, hsa-miR-1256, hsa-miR-2861, hsa-let-7f-2-3p, hsa-miR-548g-5p, hsa-miR-1296-5p, hsa-miR-625-5p, hsa-miR-4743-3p, hsa-miR-30a-3p, hsa-miR-4659b-5p, hsa-miR-4487, hsa-miR-940, hsa-miR-544a, hsa-miR-4753-3p, hsa-miR-92a-2-5p, hsa-miR-5001-5p, hsa-miR-4497, hsa-miR-4707-3p, hsa-miR-376a-5p, hsa-miR-8485, hsa-miR-6857-5p, hsa-miR-889-3p, hsa-miR-4797-5p, hsa-miR-7159-5p, hsa-miR-4789-3p,
hsa-miR-371a-5p, hsa-miR-203a-5p, hsa-miR-520f-3p, hsa-miR-3662, hsa-miR-6798-5p, hsa-miR-4526, hsa-miR-5683, hsa-miR-2110, hsa-miR-526b-5p, hsa-miR-6879-3p, hsa-miR-6132, hsa-miR-6715b-3p, hsa-miR-192-5p, hsa-miR-29b-1-5p, hsa-miR-1269a, hsa-miR-501-5p, hsa-miR-1281, hsa-miR-3199, hsa-miR-4642, hsa-miR-3184-3p, hsa-miR-6865-3p, hsa-miR-8061, hsa-miR-3129-5p, hsa-miR-197-3p, hsa-miR-4803,
hsa-miR-4300, hsa-miR-6515-5p, hsa-miR-4714-5p, hsa-miR-6072, hsa-miR-4524a-3p, hsa-miR-4755-3p, hsa-miR-423-5p, hsa-miR-1322, hsa-miR-6721-5p, hsa-miR-8076, hsa-miR-6763-5p, hsa-miR-5579-3p, hsa-miR-130b-5p, hsa-miR-6848-5p, hsa-miR-371b-5p, hsa-miR-3682-5p, hsa-miR-5100, hsa-miR-3124-3p, hsa-miR-1273h-5p, hsa-miR-411-3p, hsa-miR-216a-3p, hsa-miR-381-3p, hsa-miR-6728-3p, hsa-miR-4325, hsa-miR-4782-3p,
hsa-miR-520c-3p, hsa-miR-4685-3p, hsa-miR-4284, hsa-miR-185-3p, hsa-miR-6834-5p, hsa-miR-938, hsa-miR-875-3p, hsa-miR-6086, hsa-miR-4441, hsa-miR-3202, hsa-miR-203b-3p, hsa-miR-373-3p, hsa-miR-367-3p, hsa-miR-302c-3p, hsa-miR-17-3p, hsa-miR-629-3p, hsa-miR-4436b-5p, hsa-miR-1200, hsa-miR-5196-3p, hsa-miR-3171, hsa-miR-6761-5p, hsa-miR-6864-3p, hsa-miR-1292-3p, hsa-miR-520a-3p, hsa-miR-6885-5p,
hsa-miR-4446-5p, hsa-miR-432-3p, hsa-miR-5699-3p, hsa-miR-548aj-5p, hsa-miR-644a, hsa-miR-6804-5p, hsa-miR-6794-5p, hsa-miR-516b-5p, hsa-miR-6847-5p, hsa-miR-8058, hsa-miR-208a-3p, hsa-miR-302d-3p, hsa-miR-302b-3p, hsa-miR-4699-5p, hsa-miR-4731-3p, hsa-miR-320a-3p, hsa-miR-6749-3p, hsa-miR-759, hsa-miR-4302, hsa-miR-4760-3p, hsa-miR-6821-5p, hsa-miR-6779-5p, hsa-miR-3620-3p, hsa-miR-3942-3p, hsa-miR-6893-5p,
hsa-miR-4433b-3p, hsa-miR-4488, hsa-miR-4540, hsa-miR-155-5p, hsa-miR-548b-3p, hsa-miR-4799-5p, hsa-miR-4286, hsa-miR-588, hsa-miR-4646-3p, hsa-miR-4538, hsa-miR-6769b-5p, hsa-miR-3157-5p, hsa-miR-4428, hsa-miR-6780b-3p, hsa-miR-3934-3p, hsa-miR-3190-5p, hsa-miR-2681-5p, hsa-miR-935, hsa-miR-371a-3p, hsa-miR-4635, hsa-miR-196a-5p, hsa-miR-4263, hsa-miR-8073, hsa-miR-92a-1-5p, hsa-miR-939-3p,
hsa-miR-6778-5p, hsa-miR-212-3p, hsa-miR-4669, hsa-miR-653-5p, hsa-miR-30a-5p, hsa-miR-4680-5p, hsa-miR-6504-5p, hsa-miR-103a-3p, hsa-miR-942-5p, hsa-miR-6879-5p, hsa-miR-4728-3p, hsa-miR-148a-5p, hsa-miR-541-3p, hsa-miR-20a-3p, hsa-miR-3182, hsa-miR-6757-3p, hsa-miR-3911, hsa-miR-892c-5p, hsa-miR-1179, hsa-miR-4453, hsa-miR-3611, hsa-miR-4728-5p, hsa-miR-597-5p, hsa-miR-4505, hsa-miR-3622b-5p,
hsa-miR-1183, hsa-miR-4529-3p, hsa-miR-885-3p, hsa-miR-508-3p, hsa-miR-7515, hsa-miR-16-5p, hsa-miR-1251-3p, hsa-miR-4793-3p, hsa-miR-379-3p, hsa-miR-3672, hsa-miR-7160-3p, hsa-miR-3919, hsa-miR-5197-3p, hsa-miR-4524b-3p, hsa-miR-3142, hsa-miR-6514-3p, hsa-miR-4445-5p, hsa-miR-6868-5p, hsa-miR-6734-3p, hsa-miR-576-5p, hsa-miR-4648, hsa-miR-4745-3p, hsa-miR-6769a-5p, hsa-miR-6760-5p, hsa-miR-1245b-5p,
hsa-miR-194-3p, hsa-miR-3679-5p, hsa-miR-4270, hsa-miR-150-5p, hsa-miR-4324, hsa-miR-6722-3p, hsa-miR-1237-5p, hsa-miR-8055, hsa-miR-6848-3p, hsa-miR-3190-3p, hsa-miR-1249-5p, hsa-miR-4519, hsa-miR-363-3p, hsa-miR-7109-5p, hsa-miR-3145-5p, hsa-miR-3925-3p, hsa-miR-6074, hsa-miR-548ae-3p, hsa-miR-300, hsa-miR-3944-5p, hsa-miR-519d-5p, hsa-miR-4466, hsa-miR-5009-5p, hsa-miR-5580-3p, hsa-miR-3201,
hsa-miR-6739-5p, hsa-miR-134-3p, hsa-miR-24-3p, hsa-miR-5698, hsa-miR-640, hsa-miR-6823-5p, hsa-miR-548o-3p, hsa-miR-4659b-3p, hsa-miR-4761-5p, hsa-miR-4753-5p, hsa-miR-656-3p, hsa-miR-6726-5p, hsa-miR-4306, hsa-miR-1268b, hsa-miR-7114-5p, hsa-miR-5004-5p, hsa-miR-375-3p, hsa-miR-6516-5p, hsa-miR-5088-3p, hsa-miR-323a-5p, hsa-miR-4534, hsa-miR-1233-5p, hsa-miR-7843-5p, hsa-miR-6766-3p, hsa-miR-411-5p,
hsa-miR-587, hsa-miR-615-3p, hsa-miR-4643, hsa-miR-4720-5p, hsa-miR-4665-5p, hsa-miR-1237-3p, hsa-miR-449a, hsa-miR-3689d, hsa-miR-548s, hsa-miR-190b-5p, hsa-miR-4718, hsa-miR-4654, hsa-miR-365b-5p, hsa-miR-19a-3p, hsa-miR-374a-5p, hsa-miR-4311, hsa-miR-6846-5p, hsa-miR-4537, hsa-miR-181c-3p, hsa-miR-6827-5p, hsa-miR-3667-3p, hsa-miR-3689c, hsa-miR-186-3p, hsa-miR-548c-3p, hsa-miR-6134,
hsa-let-7b-3p, hsa-miR-423-3p, hsa-miR-137-3p, hsa-miR-497-5p, hsa-miR-199a-5p, hsa-miR-4701-5p, hsa-miR-4700-5p, hsa-miR-8089, hsa-miR-3689a-3p, hsa-miR-8063, hsa-miR-6882-3p, hsa-miR-335-3p, hsa-miR-548x-5p, hsa-miR-29a-3p, hsa-miR-4667-5p, hsa-miR-6773-3p, hsa-miR-1269b, hsa-miR-4435, hsa-miR-4755-5p, hsa-miR-4692, hsa-miR-4999-5p, hsa-miR-506-5p, hsa-miR-34b-3p, hsa-miR-6887-5p, hsa-miR-1185-1-3p,
hsa-miR-1262, hsa-miR-877-3p, hsa-miR-6077, hsa-miR-30d-3p, hsa-miR-548p, hsa-miR-372-3p, hsa-miR-182-5p, hsa-miR-331-3p, hsa-miR-4714-3p, hsa-miR-6781-5p, hsa-miR-7111-3p, hsa-miR-4666a-3p, hsa-miR-874-3p, hsa-miR-511-3p, hsa-miR-4434, hsa-miR-4533, hsa-miR-4274, hsa-miR-6738-5p, hsa-miR-550a-3-5p, hsa-miR-1224-5p, hsa-miR-6808-5p, hsa-miR-3609, hsa-miR-124-3p, hsa-miR-374c-3p, hsa-miR-4510,
hsa-miR-412-3p, hsa-miR-4762-5p, hsa-miR-4652-3p, hsa-let-7e-5p, hsa-miR-3941, hsa-miR-613, hsa-miR-6786-3p, hsa-miR-8066, hsa-miR-4514, hsa-miR-181a-2-3p, hsa-miR-27b-5p, hsa-miR-7107-5p, hsa-miR-3166, hsa-miR-548j-3p, hsa-miR-6165, hsa-miR-607, hsa-miR-146a-3p, hsa-miR-6807-5p, hsa-miR-181a-5p, hsa-miR-4252, hsa-miR-4801, hsa-miR-4509, hsa-miR-6747-3p, hsa-miR-373-5p, hsa-miR-30c-5p,
hsa-miR-5089-3p, hsa-miR-4781-3p, hsa-miR-106a-3p, hsa-miR-3135b, hsa-miR-4455, hsa-miR-4769-5p, hsa-miR-4433b-5p, hsa-miR-3177-3p, hsa-miR-205-5p, hsa-miR-6836-5p, hsa-miR-4724-3p, hsa-miR-5590-3p, hsa-miR-4722-5p, hsa-miR-3646, hsa-miR-362-5p, hsa-miR-374b-5p, hsa-miR-548am-3p, hsa-miR-132-3p, hsa-miR-1250-5p, hsa-miR-27a-5p, hsa-miR-196a-3p, hsa-miR-6127, hsa-miR-664b-3p, hsa-miR-1234-3p, hsa-miR-4316,
hsa-miR-6753-5p, hsa-miR-302a-3p, hsa-miR-6847-3p, hsa-miR-651-3p, hsa-miR-7-1-3p, hsa-miR-6854-5p, hsa-miR-4780, hsa-miR-630, hsa-miR-550b-2-5p, hsa-miR-7110-3p, hsa-miR-215-3p, hsa-miR-4799-3p, hsa-miR-7847-3p, hsa-miR-6799-5p, hsa-miR-1825, hsa-miR-6888-5p, hsa-miR-585-3p, hsa-miR-550a-5p, hsa-miR-670-5p, hsa-miR-505-5p, hsa-miR-4660, hsa-miR-664a-3p, hsa-miR-3127-3p, hsa-miR-764, hsa-miR-767-3p,
hsa-let-7a-5p, hsa-miR-1911-3p, hsa-miR-582-5p, hsa-miR-4301, hsa-miR-3943, hsa-miR-128-2-5p, hsa-miR-3616-3p, hsa-miR-6756-3p, hsa-miR-6783-5p, hsa-miR-1226-3p, hsa-miR-6073, hsa-miR-221-5p, hsa-miR-4673, hsa-miR-520h, hsa-miR-3922-5p, hsa-miR-6827-3p, hsa-miR-7111-5p, hsa-miR-6878-5p, hsa-miR-34a-5p, hsa-miR-6737-3p, hsa-miR-1343-5p, hsa-miR-6758-3p, hsa-miR-6885-3p, hsa-miR-6133, hsa-miR-5696,
hsa-miR-4768-5p, hsa-miR-548aq-3p, hsa-miR-4421, hsa-miR-6727-3p, hsa-miR-3156-3p, hsa-miR-641, hsa-miR-433-3p, hsa-miR-199b-5p, hsa-miR-760, hsa-miR-3156-5p, hsa-miR-365a-5p, hsa-miR-1914-3p, hsa-let-7b-5p, hsa-miR-374c-5p, hsa-miR-127-5p, hsa-let-7a-3p, hsa-miR-23b-3p, hsa-miR-3622a-3p, hsa-miR-3671, hsa-miR-8085, hsa-miR-3689b-3p, hsa-miR-323b-3p, hsa-miR-5589-5p, hsa-let-7f-1-3p, hsa-miR-5194,
hsa-miR-2682-5p, hsa-miR-188-3p, hsa-miR-4498, hsa-miR-105-5p, hsa-miR-4793-5p, hsa-miR-432-5p, hsa-miR-922, hsa-miR-3664-3p, hsa-miR-766-3p, hsa-miR-4711-3p, hsa-miR-3191-3p, hsa-miR-142-3p, hsa-miR-6772-3p, hsa-miR-184, hsa-miR-890, hsa-miR-4723-5p, hsa-miR-512-3p, hsa-miR-5003-3p, hsa-miR-636, hsa-miR-204-5p, hsa-miR-409-3p, hsa-miR-7154-3p, hsa-miR-623, hsa-miR-372-5p, hsa-miR-520e-3p,
hsa-miR-6736-5p, hsa-miR-6833-5p, hsa-miR-4447, hsa-miR-7106-5p, hsa-miR-98-5p, hsa-miR-193b-3p, hsa-miR-7853-5p, hsa-miR-142-5p, hsa-miR-125a-3p, hsa-miR-1910-3p, hsa-miR-7158-3p, hsa-miR-4697-5p, hsa-miR-208a-5p, hsa-miR-214-5p, hsa-miR-513a-3p, hsa-miR-3153, hsa-miR-4308, hsa-miR-296-3p, hsa-miR-4668-3p, hsa-miR-33a-5p, hsa-miR-647, hsa-miR-6735-5p, hsa-miR-4423-5p, hsa-miR-4796-3p, hsa-miR-122-5p,
hsa-miR-149-3p, hsa-miR-365b-3p, hsa-miR-657, hsa-miR-6130, hsa-miR-505-3p, hsa-miR-6770-5p, hsa-miR-1225-3p, hsa-miR-410-3p, hsa-miR-32-5p, hsa-miR-18b-5p, hsa-miR-15a-5p, hsa-miR-6511a-5p, hsa-miR-6852-3p, hsa-miR-548e-5p, hsa-miR-133a-3p, hsa-miR-590-3p, hsa-miR-99a-5p, hsa-miR-215-5p, hsa-miR-4632-5p, hsa-miR-1538, hsa-miR-5047, hsa-miR-96-5p, hsa-miR-6768-3p, hsa-miR-5582-3p, hsa-miR-5571-5p,
hsa-miR-8082, hsa-miR-3155a, hsa-miR-6791-5p, hsa-miR-619-5p, hsa-miR-3183, hsa-miR-10b-5p, hsa-miR-206, hsa-miR-548au-3p, hsa-miR-4531, hsa-miR-4644, hsa-miR-7114-3p, hsa-miR-4287, hsa-miR-466, hsa-miR-511-5p, hsa-miR-4723-3p, hsa-miR-661, hsa-miR-181c-5p, hsa-miR-888-3p, hsa-miR-92a-3p, hsa-miR-3918, hsa-miR-7113-3p, hsa-miR-4656, hsa-miR-920, hsa-miR-421, hsa-miR-8052,
hsa-miR-10a-5p, hsa-miR-1197, hsa-miR-1301-3p, hsa-miR-30b-3p, hsa-miR-4480, hsa-miR-5589-3p, hsa-miR-6516-3p, hsa-miR-4659a-5p, hsa-miR-2053, hsa-miR-5586-5p, hsa-miR-1305, hsa-miR-6851-5p, hsa-miR-4472, hsa-miR-6867-5p, hsa-miR-6129, hsa-miR-483-3p, hsa-miR-6893-3p, hsa-miR-5010-5p, hsa-miR-762, hsa-miR-4672, hsa-miR-6819-3p, hsa-miR-212-5p, hsa-miR-548ah-5p, hsa-miR-29a-5p, hsa-miR-6889-3p,
hsa-miR-4279, hsa-miR-5000-3p, hsa-miR-335-5p, hsa-miR-186-5p, hsa-miR-4775, hsa-miR-3658, hsa-miR-3150a-3p, hsa-miR-7705, hsa-miR-1-3p, hsa-miR-1321, hsa-miR-6506-5p, hsa-miR-4641, hsa-miR-1909-3p, hsa-miR-4256, hsa-miR-128-3p, hsa-miR-7157-5p, hsa-miR-6791-3p, hsa-miR-484, hsa-miR-4307, hsa-miR-340-5p, hsa-miR-6811-3p, hsa-miR-106b-5p, hsa-miR-2909, hsa-miR-3665, hsa-miR-4645-5p,
hsa-miR-19b-1-5p, hsa-miR-4709-5p, hsa-miR-29c-3p, hsa-miR-502-3p, hsa-miR-93-5p, hsa-miR-6845-3p, hsa-miR-452-3p, hsa-miR-3622b-3p, hsa-miR-548aw, hsa-miR-500a-5p, hsa-miR-6842-3p, hsa-miR-92b-5p, hsa-miR-519e-5p, hsa-miR-552-3p, hsa-let-7d-5p, hsa-miR-6830-3p, hsa-miR-6128, hsa-miR-93-3p, hsa-miR-486-3p, hsa-miR-7703, hsa-miR-98-3p, hsa-miR-5588-5p, hsa-miR-5590-5p, hsa-miR-4512, hsa-miR-655-3p,
hsa-miR-5011-5p, hsa-miR-4525, hsa-miR-6732-3p, hsa-miR-873-3p, hsa-miR-155-3p, hsa-miR-190a-3p, hsa-miR-450a-2-3p, hsa-miR-4716-5p, hsa-miR-603, hsa-miR-7151-3p, hsa-miR-3621, hsa-miR-30d-5p, hsa-miR-616-5p, hsa-miR-6769b-3p, hsa-miR-365a-3p, hsa-miR-6873-5p, hsa-miR-4444, hsa-miR-3926, hsa-miR-4744, hsa-miR-3155b, hsa-miR-526b-3p, hsa-miR-4688, hsa-miR-1226-5p, hsa-miR-1268a, hsa-miR-3065-3p,
hsa-miR-5195-5p, hsa-miR-29b-2-5p, hsa-miR-1248, hsa-miR-1233-3p, hsa-miR-8080, hsa-miR-302e, hsa-miR-7157-3p, hsa-miR-504-3p, hsa-miR-211-5p, hsa-miR-219b-5p, hsa-miR-622, hsa-miR-297, hsa-miR-136-5p, hsa-miR-34b-5p, hsa-miR-532-3p, hsa-miR-7851-3p, hsa-miR-1275, hsa-miR-4735-5p, hsa-miR-3650, hsa-miR-140-3p, hsa-miR-3663-5p, hsa-miR-4267, hsa-miR-634, hsa-miR-590-5p, hsa-miR-5003-5p,
hsa-miR-6833-3p, hsa-miR-224-5p, hsa-miR-4659a-3p, hsa-miR-4704-5p, hsa-miR-103a-2-5p, hsa-miR-6499-3p, hsa-miR-6809-3p, hsa-miR-4436a, hsa-miR-5193, hsa-miR-181d-5p, hsa-miR-939-5p, hsa-miR-6795-3p, hsa-miR-6782-3p, hsa-miR-4438, hsa-miR-4756-3p, hsa-miR-2114-5p, hsa-miR-9500, hsa-miR-30e-3p, hsa-miR-4518, hsa-miR-4430, hsa-miR-9-5p, hsa-miR-342-3p, hsa-miR-1245b-3p, hsa-miR-219a-5p, hsa-miR-1180-5p,
hsa-miR-329-5p, hsa-miR-340-3p, hsa-miR-2681-3p, hsa-miR-1323, hsa-miR-671-5p, hsa-miR-199b-3p, hsa-miR-19b-3p, hsa-miR-3920, hsa-miR-377-5p, hsa-miR-4731-5p, hsa-miR-3187-3p, hsa-miR-378a-5p, hsa-miR-128-1-5p, hsa-miR-520b-3p, hsa-miR-4433a-3p, hsa-miR-3614-5p, hsa-let-7c-5p, hsa-miR-6771-5p, hsa-miR-27b-3p, hsa-miR-6734-5p, hsa-miR-4776-3p, hsa-miR-1260a, hsa-miR-4701-3p, hsa-miR-3685, hsa-miR-579-3p,
hsa-miR-6083, hsa-miR-33b-5p, hsa-miR-3924, hsa-miR-488-5p, hsa-miR-6715a-3p, hsa-miR-4433a-5p, hsa-miR-6838-3p, hsa-miR-149-5p, hsa-miR-548ah-3p, hsa-miR-3130-3p, hsa-miR-3652, hsa-miR-17-5p, hsa-miR-6881-3p, hsa-miR-6754-5p, hsa-miR-190a-5p, hsa-miR-3074-3p, hsa-miR-18a-5p, hsa-miR-4489, hsa-miR-4310, hsa-miR-3978, hsa-miR-6084, hsa-miR-6731-5p, hsa-miR-3606-3p, hsa-miR-6835-3p, hsa-miR-5695,
hsa-miR-3175, hsa-miR-4292, hsa-miR-1272, hsa-miR-200b-3p, hsa-miR-520g-3p, hsa-miR-5706, hsa-miR-3160-5p, hsa-miR-196b-5p, hsa-miR-7848-3p, hsa-miR-6795-5p, hsa-miR-6873-3p, hsa-miR-515-5p, hsa-miR-6828-5p, hsa-miR-7156-3p, hsa-miR-6869-5p, hsa-miR-1294, hsa-miR-6758-5p, hsa-miR-92b-3p, hsa-miR-593-5p, hsa-miR-4257, hsa-miR-4695-3p, hsa-miR-675-5p, hsa-miR-1295b-3p, hsa-miR-548f-5p, hsa-miR-425-3p,
hsa-miR-3157-3p, hsa-miR-3681-3p, hsa-miR-4677-3p, hsa-miR-4280, hsa-miR-6755-5p, hsa-miR-320b, hsa-miR-6778-3p, hsa-miR-8075, hsa-miR-4638-5p, hsa-miR-6843-3p, hsa-miR-4782-5p, hsa-miR-208b-5p, hsa-miR-4454, hsa-miR-4715-3p, hsa-miR-223-5p, hsa-miR-6829-3p, hsa-miR-1185-2-3p, hsa-miR-4768-3p, hsa-miR-148b-3p, hsa-miR-6826-3p, hsa-miR-214-3p, hsa-miR-6849-3p, hsa-miR-5089-5p, hsa-miR-376a-3p, hsa-miR-384,
hsa-miR-548x-3p, hsa-miR-5586-3p, hsa-miR-125a-5p, hsa-miR-4268, hsa-miR-20b-5p, hsa-miR-1224-3p, hsa-miR-519d-3p, hsa-miR-302f, hsa-miR-4508, hsa-miR-6079, hsa-miR-654-5p, hsa-miR-3147, hsa-miR-5008-3p, hsa-miR-6886-3p, hsa-miR-3909, hsa-miR-1277-5p, hsa-miR-6075, hsa-miR-4736, hsa-miR-6825-5p, hsa-miR-328-5p, hsa-miR-22-3p, hsa-miR-208b-3p, hsa-miR-6856-5p, hsa-miR-7977, hsa-miR-4778-3p,
hsa-miR-199a-3p, hsa-miR-3692-3p, hsa-miR-619-3p, hsa-miR-6875-3p, hsa-miR-4425, hsa-miR-3189-3p, hsa-miR-370-3p, hsa-miR-19b-2-5p, hsa-miR-6780a-3p, hsa-miR-3938, hsa-miR-744-5p, hsa-miR-338-3p, hsa-miR-718, hsa-miR-6877-3p, hsa-miR-218-5p, hsa-miR-500b-3p, hsa-miR-4750-3p, hsa-miR-377-3p, hsa-miR-500b-5p, hsa-miR-147a, hsa-miR-3163, hsa-miR-6884-3p, hsa-miR-1271-3p, hsa-miR-5186, hsa-miR-6883-5p,
hsa-miR-6776-5p, hsa-miR-5006-3p, hsa-miR-4423-3p, hsa-miR-4492, hsa-miR-1265, hsa-miR-2277-3p, hsa-miR-3180-5p, hsa-miR-6790-3p, hsa-miR-143-5p, hsa-miR-2116-3p, hsa-miR-329-3p, hsa-miR-3152-3p, hsa-miR-574-5p, hsa-miR-4649-5p, hsa-miR-1468-3p, hsa-miR-1291, hsa-miR-1260b, hsa-miR-18a-3p
